single-stranded 3'-5' DNA helicase activity
Candida parapsilosis CDC317, Gene Ontology annotations

Catalysis of the reaction: ATP + H2O = ADP + phosphate, in the presence of single-stranded DNA; drives the unwinding of the DNA helix in the direction 3' to 5'.

Identifier: GO:1990518
Parent terms: is a single-stranded DNA helicase activity; is a 3'-5' DNA helicase activity
Aspect: molecular function
Evidence codes: IEA electronic annotation

Genes annotated directly (3):
- CDC47 (DNA replication licensing factor MCM7): contributes to, IEA
- CDC54 (MCM DNA helicase complex subunit): contributes to, IEA
- MCM6 (MCM DNA helicase complex subunit): contributes to, IEA
